# FLI1 (Fli-1 proto-oncogene, ETS transcription factor) (part 9 of 10)

Organism: Homo sapiens
Source: GTRD 20.06
Method: at least one ChIP-seq meta-cluster of the factor in the promoter, -1000 to +100 bp from the transcription start site

Bound genes, continued:
VWC2L AL354813.1 TPCN2 CABP1-DT LINC02915 ENSG00000267986 AC044849.1 ADCY4 PARL CCDC61 LINC00937 AC018616.1 BHLHE41 CD164L2 GOPC AC109309.1 MTAP FICD TMEM164 MIR4284 ALG3 ENSG00000152926 OIP5 USP36 SLC6A1
ENSG00000255606 F2R AC087289.5 PRAG1 ENSG00000244167 PSME4 PRSS41 B3GALT9 ZBTB11-AS1 EPG5 PDE9A-AS1 Z98752.1 FYTTD1 AC087481.3 MIR3921 ENSG00000279229 ENOSF1 MTMR2 LOC105375924 KDM4A AC074286.1 LOC105376429 LBX1 TSPAN4 AC011471.2
PPIL4 PGLYRP2 RNA5SP207 RPL9P24 SLC35H1 MCM3AP-AS1 ENSG00000254952 PYM1 AC005972.1 HDAC5 AC005726.5 YPEL2 CFAP58-DT NDUFA5 LRP2BP ENSG00000171570 CDK9 RNA5SP393 RPL6P21 PAF1 TDRP ENSG00000248795 ENSG00000244286 RNA5SP387 RHO
ENSG00000238008 SPICE1 AC116025.2 AC008494.3 PRDM10-DT AL589642.2 LOC115308161 DNAJB3 PSMD2P1 CTPS1 NONO IL17RE TLE7 SYK ENPP7P2 TMBIM4 ENSG00000270761 ENSG00000250174 CADPS2 RAD9A POLE4P1 MIR3689E AC022778.1 MUC12 ENSG00000235911
ENSG00000235051 RDH11 DAZAP1 FLCN ENSG00000282995 FHIT PRIMPOL GATD1-DT LRCH4 PSMG1 TTBK1 AC126773.6 AC026803.2 SLC12A2 GCSAM LMTK1 MIR499A ZNF410 ENSG00000271874 SLC25A34 ENSG00000272865 ENSG00000224367 ITM2C RPS2P10 ENSG00000213755
CYSLTR1 GPHN TMEM109 APBB1 ABHD16B ENSG00000241532 HSD17B10 ALOX15B DCTN3 ENSG00000277922 ENSG00000215790 AMACR GRHL3 DANCR THOC1 PLEKHB1 AC024575.1 C1GALT1C1L NCOA3 AC137770.1 OLIG1 ENSG00000272476 RPL21P43 CKS2 ENSG00000204528
AC026523.1 ENSG00000258052 ZNF101P2 RNA5SP144 AL133396.2 OXGR1 BTF3 LOC112268198 PCF11 PELATON ENSG00000255045 MYO9A HTR5A ADIG METTL2A ERBB2 MFAP3 ATF6-DT AL442125.1 AC109322.1 KRT20 ENSG00000279431 AL034349.1 SEC14L6 UNC13A
AL031710.2 CANX DDIT4-AS1 ZDHHC8 RNU6-936P H3P36 ZNF486 LOC105371079 MIR4502 IL2RA INA AAK1 ZNF484 COMMD2 VSIG10 SERTM1 ENSG00000239809 HS6ST2 AC008525.2 PRPH2 CHST12 ANKRD30A ENSG00000271365 CEP112 ZNF678
ENSG00000227725 TMPO-AS1 TRPM7 TMOD4 AC009495.1 ARHGAP25 AC127024.3 CASP4 LINC00690 STUB1 RNU6-409P ENSG00000230204 PGRMC1 TEDC1 DPM2 AL583810.2 ENPP4 LINC01565 MIR890 SLC30A6-DT AC037486.1 TBX3 LOC105376944 CCDC3 HOXA9
ZNF492 CYBRD1 IRX4-DT VPS35L MTCO2P33 ENSG00000232709 ATP5F1E ENSG00000259459 NTRAS SUPT6H SLC38A1 ENSG00000224677 HKDC1 COQ8B PIP4K2C FAM171A1 AFF4 EPHA2 RPL21P61 FBXL13 WFDC10A IGHV6-1 LOC124904039 NDEL1 RALYL
ENSG00000256276 RIOK3 STAM LINC02321 ISL2 LIG4 RNF6 PROCR AC005180.2 TNFSF18 SLF2 KRTAP5-AS1 EML4 STK38L SLC31A1 LIMCH1 LETM1 ENSG00000279096 PRR9 ENSG00000276427 CDC73 LHX5 IFNL4P1 UGDH ADORA2A-AS1
ENSG00000270111 ANO1 ENSG00000253422 M1AP ENSG00000249967 AL359880.1 OR5H4P RNU6-1303P SLC35E2B ENSG00000259635 MX2 ICAM1 TARM1 RHOV AL391834.1 CRYZL2P AC067750.1 AC022144.1 PKN1 AC243829.1 ENSG00000226535 ENSG00000213999 RNA5SP270 AC103808.1 SYTL2
SRP68 ARHGDIA CELF6 LBHD1 CIP2A ZUP1 TBC1D25 ATG9A ENSG00000234017 AP3S2 TRAPPC1 AC022916.1 UFSP1 NDUFAF4 ENSG00000279525 GOLIM4 ANTXR2 ENSG00000283549 MCF2L2P1 RPL18P10 GNAZ MIR6811 SHKBP1 ZNF579 AHRR
LOC102723341 ILRUN AZU1 PLD2 CBARP PPCDC CHRNA7 AC008622.2 ST8SIA2 GPR68 MIR34B MBTD1 MAP3K4-AS1 RASL10B AL138762.1 TMEM184B-AS1 CAPS2 PIAS3 DNAH6 KIAA1210 ZNF473 GAREM2 SLC10A7 THAP7-AS1 MIR3128
AC022182.2 C4orf33 AC112211.1 ENSG00000267174 FBXO5 MIR17HG DNAJC18 ENSG00000256972 LOC124900240 PSMA3 STK3 INKA2-AS1 CEP131 RBM18 AC087623.2 RFESD RIMKLA RNU7-38P ENSG00000232380 OR5L2 AC113361.1 ATP6V1G1 GNA13 U73169.1 MORC2
CITED4 ENSG00000280683 ENSG00000270849 PHKG1 CDK8P1 DENND1B ENSG00000226330 SLC6A16 DUOXA1 TRBJ2-5 PLPPR2 H4C8 OR51Q1 SNORA70 AC006148.1 BEND3P2 LINC02352 PTPRF LINC02204 STX2 GRAMD4 MPHOSPH8 CNR2 LINC02764 CASD1
RPL7AP60 ENSG00000255899 ENSG00000261832 DOCK9 ENSG00000279764 MAGEB2 OSCAR PNPT1 ENSG00000265888 H1-0 ENSG00000257327 LEMD1-DT ENSG00000277468 GARNL3 ZDHHC12 AP001109.1 ENSG00000232713 USP19 NEU1 LINC01638 CFAP69 PTPRD-DT THY1 FOSL2 STAM2
DDX39A MOCS3 USP20 AP001107.5 RNU6-370P UNC13D LOC107985789 ENSG00000219039 YWHAB MIPEPP3 AL139130.1 SRRM1P1 ZNF138 H2AL3 ENSG00000279650 C17orf58 KCNK4-CATSPERZ RTL3 RGS5 SAA1 SCUBE1 ENSG00000230914 AF038458.2 TUSC1 IAPP
SCIN ENSG00000266955 ANAPC16 NCK1 ADGB RN7SL202P RNA5-8SP5 SNRNP35 ADGRA3P1 AFP INPP5F DUOX2 BPNT1 AL583839.1 CXCL5 RSPO3 ESD FARS2-AS2 NENF TRAF5 POU4F1 PRRG2 PPIAP38 PDXDC1 MTARC2
UACA C12orf74 RASAL2 IGSF11-AS1 TUBA1B IRX5 MIR1302-4 IGHV4-30-2 AC107993.1 RPS3AP36 CZIB-DT RBM41 MIR6075 BCAS4 TSTD3 ENSG00000279689 CARS2 PDE8B FXYD6-FXYD2 AP5M1 CDC42EP3 TMEM273 CRYBG1 AC026740.1 TUBB8P1
ATRAID POLR1HASP SPEN AC096996.2 PDCD10 ENSG00000224566 FASN ENSG00000272259 ENSG00000214301 AC022613.2 HTR3D AC116913.1 AC010280.1 SOS2 ENSG00000224911 ASIC1 ENSG00000270299 PDE5A DGCR5-1 AC027307.1 ZNF503-AS1 MMP11 KCNAB1 PPP1R3B GHRH
ENSG00000271232 MAPDA ENSG00000268173 DRICH1 RBBP5 RC3H2 TNFRSF4 KLK10 ZBED6 ENSG00000279962 AP003385.3 ZNF623 TCEANC2 COA5 ENSG00000232354 STAG1-DT GFAP SCMH1-DT NAMPT-AS1 GPR75-ASB3 ENSG00000272657 CTNNA1 ENSG00000262067 ADSS1 SYCE3
MTUS2-AS2 TEX12 ENSG00000275630 TMEM62 PLEKHG2 RNU1-7P NR2F2 CSNK1G3 RNU7-54P TRIM44 COX10 VPS13B-DT AL139807.1 TRIQK LAMA1 ENSG00000228158 MIR4300HG GPR25 ZBTB47 AP000753.1 LOC105370906 BX322557.1 KRT73 RN7SKP105 ENSG00000280968
ZYG11A CHRNA2 RTKN2 SNORA23 TAS1R1 ARHGEF25 PKNOX2-AS1 AC008026.3 ENSG00000240934 PDE11A CYP2U1-AS1 CARD16 AC015795.1 TRIM16L TTC12 CAPN9-AS1 PERP MRPL55 ENSG00000259925 ENTPD7 PLXNC1 CDKN2B-AS1 MIR4512 LOC101927253 ENSG00000230515
OTUD6B-AS1 CYP2D6 AC012676.1 ATP2C2 ENSG00000249572 RBPMS AREL1 APOBEC3C UROD TFB2M LINC01600 USF3 VASH1 KBTBD13 ARHGEF2-AS2 AL356017.1 ENSG00000228638 ENSG00000226557 AK2 ASPSCR1 ZFAND1 TTC5 ENSG00000277583 LINC01535 AC092316.1
RPL37AP2 AC009055.2 RPS20P25 ENSG00000279939 ENSG00000260338 ZNF426 RNU6-611P SHC4 ELP4-AS1 GRASLND FEV NOC4L MAP3K9-DT CST9 SLC49A4 LOC107986281 MCPH1-DT RPL23AP27 ODC1 MTND4P6 ENSG00000233547 LCAT ENSG00000280494 RPL21P96 LNCATV
LOC124900414 LINC00237 AP002439.1 INKA1 MATN3 LOC124903255 ENSG00000267088 AL121761.1 GTF2A2 MICAL3 SUSD4 MESP2 ENSG00000236030 ENSG00000242151 CD300LD RAD51D RABGAP1L-AS1 NR2E1 TRIM65 SMIM47 SUPT4H1 AQP4-AS1 LY75-CD302 TRBV6-7 MIR8059
OAZ2 SKIL ENSG00000273269 SMARCA1 FSD2 MAST1 RTL10 ENSG00000262903 HNRNPF PIGB SNORD25 ENSG00000270488 RALB GMNN NLRP7 AP001429.1 AC113391.2 COQ9 ZBTB7B ENSG00000250629 PPP2R2A METTL2B UBR4 LINC02011 PPARD
PTPRH FOXB1 INO80 MIR375 ENSG00000279591 WBP2 LINC01736 SRD5A3 DOK7 BANF1 LINC01145 RNASE4 RNU6-158P FREM2 ENSG00000280560 MIR3127 LINC03011 RNA5SP68 CA12 ENSG00000215440 ACBD5 FOXD2-AS1 DDHD1 MIR6745 AP000894.4
PDE6G OSTF1 REEP2 MEAK7 IGLC1 ADAM12 PPP3CA NOVA1-DT RAB39B RAD54L RASSF4 ITFG2-AS1 SMARCD1 ACOT4 NOPCHAP1 MTCO2P5 FAM3B MTDHP2 CABP5 ENSG00000280033 MIOS CD86 LINC02312 IL6RP1 PLXND1
PSG3 LINC02626 MRPL35 ATP9B SLCO3A1 E2F1 CPT1A STK10 HP ZNF564 ENSG00000256482 ENSG00000258465 USF1 LINC00896 RNU6-638P MAMSTR PDE7B TMPOP2 ENSG00000188707 CNKSR2 AC009229.3 TMEM30A-DT LOC124901990 ARFGEF2 AURKA
UBE2Q2 RAD21 IRF6 DEFB130C UNK MIR4749 NINJ2 HTR1B WSCD1 ENSG00000235278 ENSG00000235746 ENSG00000230695 ENSG00000259354 ARMCX4 NADSYN1 EIF5A2 BPHL AP003168.2 LYNX1 ARMH4 MGC16275 FBXO45 CIRBP-AS1 H2AC21 AC084116.1
PKP4 PKP3 NECTIN2 HAR1B LINC01776 ENSG00000259066 TRBV7-5 RBM46-AS1 LOC101928994 LOC100288123 ENSG00000268107 CDC42EP1 HDAC4 METAP1 FRMPD2 MIR6853 KRT77 PSMC4 PRKAR1B CAMTA1-AS3 RPL9P32 ZNF470 LINC02596 GNB1L B3GLCT
MIR4470 GCH1 DRC8 LINC00837 ENSG00000233747 PSMB2 LINC01947 WFIKKN2 KIFC3 LOC105379340 MIR1260A ENSG00000272277 DUSP28 RNU6-654P BMPER ENSG00000250293 ENSG00000279259 LINC02122 AC087854.1 AC010997.2 MIR8083 USP1 LENG8-AS1 RGS21 AL606970.1
ENSG00000273432 LINC01254 LSM10 AC008883.2 LOC196469 FEM1A PPP1R3B-AS1 SLC29A1 CD83 SNX24 FAM20B ZFP36L1 NMU ENSG00000235044 SLC2A1 MIR1207 AC005789.1 BDKRB2 PRDM9 AL161757.2 ICA1L EMCN TNK2 LAS1L SIX1
AL353732.1 LINC02026 ZNF85 ENSG00000225156 TIMM8B LOC124900559 UBAC2 P2RX1 HIF3A TNNT2 SLC4A1AP PXDNL RPS6KA5 RAP1GAP FHAD1 RNU6-1251P AC004241.3 RANBP17 HCAR1 TENT5C TBR1 AC010551.1 ATP6V1A RASL11A SLC2A4
LOC112268032 AL691403.2 UCP3 DLL4 PAM16 BKGD IFRD1 PPIG LNX2 ZNF475 C13orf46 ENSG00000237955 FKBP6 ENSG00000256566 RPS29P25 TENT4B ENSG00000254601 PUS3 SNORA65 RNU6-1046P RPL36AP41 SPMIP2 SMIM19 ENSG00000230104 PAQR8
ENSG00000243402 ENSG00000272524 RHEX VAC14-AS1 ENSG00000230585 DESI2 NRL CCNL1 TBL1X ENSG00000237301 CHCHD3 ENDOG WDR91 MMP9 CAST AL355803.1 ENSG00000254119 GH1 SCAT8 ENSG00000259269 AKR1C1 GRPR DST MIR1273C FAM86DP
MMP10 ENSG00000249996 SNTG2 TRAV22 ZFPL1 CISD3 C1QTNF12 LEMD1 RCBTB2 NDUFB10 PTPRT-DT LINC00662 ENSG00000243007 AC018521.7 TMEM179 MLLT3 PPIAP63 LINC02260 RNF135 NT5C2 PSMC2P2 RBFOX3 GNRHR2P1 MAK AC007656.2
ENSG00000229862 BTBD2 RN7SL454P KIAA2012 ADGRA2 ITGB2-AS1 AL732314.4 LOC102723971 GTF2A1 LOC105375861 LINC02947 C3orf80 LOC101927687 ENSG00000231503 PKN2-AS1 GTF3C3 AL158834.2 UBE4A AGAP3 SIRPG LY6D PADI1 ARHGAP23 VSTM4 MRAP2
AC026355.2 LOC107984918 SMIM36 QTGAL RPL27AP2 PLEKHH2 ENSG00000219186 ENSG00000259580 RN7SL187P FOSL1 ENSG00000214330 SAP25 ANXA7 PMFBP1 AC020978.4 RNA5SP132 TPR NKX1-1 ENSG00000260803 PSAP LINC00862 ENSG00000274167 ING4 ENSG00000225832 SLC38A4-AS1
HAAO H2AC25 C10orf105 TEN1-CDK3 CAMSAP2 UBN2 AC079174.1 AC005381.1 MIR5690 ENSG00000248539 COX5A SDF2L1 EIF4A1P4 LRRC49 NSRP1 AC011484.1 CMARR SAP30L-AS1 ENSG00000271880 ENSG00000228519 RPS3AP23 ENSG00000234614 ANKHD1-EIF4EBP3 ADAM33 SAMD10
LINC01554 ITGA7 ZBED8 CFAP210 AP000432.1 ENSG00000185960 LINC03236 ENSG00000249846 MIR4503 PFDN1 ENSG00000133808 HHLA1 LARGE-AS1 RNA5SP74 RNA5SP334 ENSG00000255050 ENSG00000237323 HSDL1 NDC80 TEK ENSG00000250344 AL357314.1 ZDHHC23 LOC100419506 SLC71A2
LINC01504 ENSG00000282718 ENSG00000257126 LUADT1 AC003102.1 CPD ENSG00000268193 ENSG00000226843 RFC1 P2RY2 RPSAP17 AC067960.1 MTND1P15 MIR3199-2 STRADB ENSG00000224897 SNRNP40 SPIB SLC25A23 DCPS AF124730.1 ENSG00000235861 SPN CD302 AC012615.1
DBIL5P LINC02024 COXFA4P4 KCND3 STARD5 PRR18 MFAP4 Z99572.1 CCNYL6 CDKN1C RN7SL160P ENSG00000255489 ARHGAP32 ENSG00000230665 ATXN7 CASKIN1 MTATP6P26 LCN9 AC008676.1 BRAP AL592211.1 AL021153.1 JOSD2 ZGPAT LMF1
ENSG00000267422 MIR4274 PAM ENSG00000254233 AC068205.2 LOC105373223 LINC02052 BBC3 CENPT INHBE ENSG00000241695 ENSG00000277129 AC005288.1 LZTS2 APBA2 ENSG00000279878 MIR548AY SMAD5 IFT46 ZNF419 UBA5 ENSG00000270705 ENSG00000213331 LINC02285 PRSS36
ZNF787 DRC10 EPB41L2 CD80 MAP3K3 MIR6512 COL27A1 TMX2-CTNND1 EIF4ENIF1 JUNB PPP1CC PLXDC2 MPO CD151 ENSG00000227925 ZNF718 DBI LOC643307 AC125494.1 MYO9B ENSG00000238045 LACTB RAB15 ENSG00000225510 HERPUD1
ASTN2 MIR1260B CATSPERT METRNL RNASE1 NEDD4L SLC9B1 TRAF4 USP7 AP003100.1 SLC35E1 CHRNA1 CMTM3 ANKDD1B SMS ENSG00000271680 RNU5B-1 ESS2 NUP50-DT RN7SKP106 NCAM1 ENSG00000278330 CXCL8 NAAA GASK1B-AS1
RNU5F-7P IGDCC4 F11R ENSG00000227036 ENSG00000270781 SEMG1 RNU6-366P NPTN POLRMT PSME3IP1 NT5C1B IFIT3 ENSG00000230457 DIRAS1 TAF1C RPL18AP16 RPL19 PDE8A NOTUM AC110285.4 NSUN4 ENSG00000258691 ELP2 NEUROG3 RNU6-532P
RNU4-41P ITIH3 TAF7 ENSG00000228175 ENSG00000259137 SDCBP AP003064.2 GALNT11 CCPG1 LOC100422418 HDHD5-AS1 AC010320.1 MAP1LC3B2 THOC3 ENSG00000131152 TPST2 HOPX MAX-AS1 IKZF2 LOC100421257 BLTP1 ENSG00000236648 SYT6 C3orf86P DDX6
ENSG00000279757 ENSG00000231222 DENND1A ENSG00000268797 MIR3182 SEPTIN2 LINC02643 SOWAHC TBC1D12 CENPC ENSG00000279187 MTA3 AC010980.1 CLTB KLHL28 NOP14 MIR1915 EFS ARSI RPL21P18 HOXC11 MAPK11 LINC02069 GP2 DOK6
AQP5-AS1 AC022898.2 HECW1 H4C1 BRD2 ATP6V1C1 EDA ENSG00000197445 ENSG00000260914 FAM219B ENSG00000241754 ENSG00000225194 LINC01775 MOB3B ENSG00000255001 PEX11G CCDC171 SPO11 ENSG00000162685 ZFAT-AS1 ENSG00000234548 ENSG00000230097 ENSG00000273345 ELOVL3 TOMM22
APOB HOXB9 PHF2 FAAH NDUFA12 MIR26A1 ENSG00000232912 LOC100422497 RPL37P19 RNA5SP292 RAC1 MLLT6 LTB4R ENSG00000272135 ENSG00000259068 CCR5 ATAD5 NTNG1 ENSG00000204188 AC127496.3 AC011731.1 PRPF3 SLC44A2 RPL36P17 RASL11B
FGFRL1 MCRIP2 LINC00678 AL359636.1 PRRC1 CHRM1 KLRC2 LINC02043 IL34 RPL35A DOCK3 GSN-AS1 TGM6 RPL11 CASZ1 ENSG00000237797 SELE MOB3C FABP5 PEX26 ENSG00000260899 PRUNE2 ENSG00000261197 ENSG00000276089 IGF2R
MMP15 CNOT8 ENSG00000273047 ENSG00000274006 ENSG00000218868 MYCT1 TRAV13-2 TARBP2 AC120498.10 ENSG00000267751 KIAA1755 LOC154449 LYPD6 XXYLT1-AS1 OGFOD1 PVALEF ENSG00000246851 FAM222A-AS1 ENSG00000216560 IGSF22 DMAC2 CUL9 MRRF GALNT18-AS1 RPL13P2
MORN5 ENSG00000254888 AC120024.1 ZNF232-AS1 PMVK CDIP1 PLEKHN1 AC079015.1 PRICKLE4 CDA ANKZF1 APOBEC3G ANK3 MS4A3 PQBP1 AL139420.2 RBP7 AC008738.2 RNU6-295P ENSG00000279982 SDR16C5 AC136475.5 BCL2L12 ENSG00000228242 TNFRSF10A
SIGLEC1 SNORD60 MACROH2A2 AFG1L TOGARAM2 ENSG00000261553 ENSG00000244358 MINDY2 IZUMO2 CCDC74B FAM161B TEX26 KIF12 ENSG00000257514 ANG HORMAD1 LOC124904363 PRDM10 OSGEP NUDT16-DT NSA2 TNKS2-DT FADD AL049840.6 ENSG00000226465
KRT8 ENSG00000274397 RNA5SP488 TMEM244 ENSG00000257341 HSPB7 TIMM23 NFATC2 LINC01531 RLIMP3 ENSG00000259031 ENSG00000224616 CASP1 LOC100506405 RASGEF1B AC012055.1 AC034234.1 DALRD3 UNC5D ENSG00000237854 ZNF771 TSPY26P PDXP-DT ENSG00000259337 ENSG00000225302
PABPN1 RAVER2 AL161668.4 AL161668.1 PBX3 NBPF19 AC245100.1 ZNF429 ENSG00000228323 ADAD1 SNF8 S100A4 ATF5 ZNF772 ENSG00000268061 AL157813.1 EIF4E1B KCNS3 PTPRM KCNJ2-AS1 PYCARD-AS1 SLAMF8 AC005845.1 SACK1C ASGR2
PLEKHA8P1 ENSG00000255581 CRISPLD2 WLS ZFPM2 THAP7 MIR4271 LINC02458 KCNK1 DNTTIP2 CHADL MMP16 RNA5SP421 PALM LUC7L3 GZF1 RPSAP72 USP48 LCMT1 SREBF2 PPFIA2 RPS2P50 UNKL AC108462.1 AL513320.1
FAM193B ENSG00000253691 FABP5P5 NR1H2 NANOS3 ALDH9A1 UBE3A ENSG00000176243 HAUS3 HAUS8P1 ENSG00000236493 ENSG00000213204 C19orf47 GPR132 ENSG00000254974 GLRA1 RSRC1 ENSG00000262587 RNU4-59P MTHFD1L ACE2 TIRAP LOC105376350 FAM89A AL096803.4
TMEM132E-DT NECTIN1-AS1 SPATA16 THAP3 SPRY2 RARRES1 RPS26P21 HCAR2 AP1S3 COCH SNORD48 RN7SL604P ENSG00000270132 KRT18P12 ENSG00000283162 IRAK4 ENSG00000271397 NDUFA2 ENSG00000225205 RAI1 LOC100507336 CAPN11 AC012508.2 LAIR1 COLCA1
ENSG00000271991 AC025271.3 ENSG00000270876 FBXL19-AS1 NCKAP5-AS2 GOLGA2P5 ASB16 ENSG00000244199 ENSG00000279821 KRABD4 ZNF180 AC009053.2 ENSG00000249798 ENHO HHATL MIR4527HG ENSG00000231169 ENSG00000273571 ANGPT1 AC008878.3 GPHRB TMEM167B-DT AL158211.2 AKAP3 MED28-DT
CPNE4 AHCTF1 ACTA2-AS1 AC015468.3 RPL37AP4 AC104116.1 MRPL43 LINC01117 SCARF2 BIRC3 MTATP6P1 SNX2 BIN3 DCTN4 ENSG00000279403 ESRP2 PARP15 ZNF774 DACT3-AS1 AP001189.3 LINC03002 SNAP91 LINC02774 CCDC82 SATB1
LOC391713 SNORD58A FAM187A SLC35E3 ENSG00000251682 CD300LF GPR34 CALR UBE2E1 AC005786.2 ENSG00000228938 SAXO1 ENSG00000248955 ENSG00000283266 CRYZL1 TRBV27 TMEM167B ENSG00000244239 PCDHB10 NOD2 KCTD3 SORCS2 PSD3-AS1 ENSG00000261727 MIR543
CEP126 MTMR9LP KIF1A AC026785.3 ENSG00000265690 ELMO1 SLC4A7 AL133419.1 TP53AIP1 NCOR1 ADCY2 MIR31 GALNT16 HMHB1 DDX59 AC131009.2 NUAK2 MIRLET7E PEX13 ENSG00000145391 RPS10P13 SNORD104 MUTYH ARMC2 CDK6
NKRF BST1 ENSG00000260927 RPL7AP16 SMIM1 RNU6-384P NUDT16 TRIM51JP ENSG00000258611 PTGIR OLFM3 ENSG00000224344 AC092431.1 ST7-AS2 CRBN RN7SL566P PRR14 AC108058.1 NLK FBXW7 AC103702.1 MYO1G CAPN1 ZNF555 CDC25A
RPTOR ZSCAN20 ENSG00000248652 KRT5 SEMA6A AC004470.1 HMGCS1 COMMD4 PRR3 MMS22L UFD1-AS1 ITPRID2 IFT140 SLITRK4 MKI67 SLC5A9 ZNF234 SLC66A2 FADS6 HOXA6 PLGRKT GCC1 XTBD1 ENSG00000262400 AC012358.3
SLC30A1 ERCC6 ENSG00000228044 TEKT2 RNU6-696P OR56A4 PAQR5 RAD21-AS1 PEX7 RBP5 DAGLA ATP2B1-AS1 WWC1 PDK2 CCL4L2 CRB2 CA2 RPN2 RNF113A PGAP2 RNA5SP44 AC079226.2 ENSG00000267648 HMGN2P22 RASD2
MRPS15 LOC105374171 AC106886.3 TMEM60 AFAP1L1 FDFT1 NEK3 WDFY3-AS1 MIR325HG LOC100418888 LOC105372988 AC010680.3 ENSG00000259010 MIR6891 WDR38 RN7SL663P RNU6-813P GATB AC002056.2 ENSG00000235483 PCDHGA11 TRNT1 DAXX CYP2F1 AC092112.1
HMGN1P9 AL139287.1 FBXO28 NRDC CPSF1P1 AC010976.1 COQ7-DT BIRC5 ACTR3C LINC02273 PPP1R8 CENPP AC009411.1 ENSG00000258215 D21S2088E GTPBP8 PADI2 TTC41P MYL12B LOC100288001 LGR4 ENSG00000232457 ATN1 RNF122 AL050338.1
ZNF92 ENSG00000259661 ZSCAN16 LURAP1 CHKB-DT SVBP ENSG00000279289 L29074.1 ENSG00000260729 ENSG00000279619 FAM86HP SNORA26 MFSD11 RN7SL646P KIF26A TRPC6P5 ENSG00000249776 ENSG00000241493 EIF4A1P7 ENSG00000260082 ENSG00000232896 H2AZ2 LINC02577 SPATA41 ENSG00000257649
SHD MIR1208 CGB1 ENSG00000249673 ENSG00000253702 ENSG00000265179 CAPRIN1 AC084030.1 ENSG00000250705 ACHE AC139100.1 PCGF3-AS2 LY96 IL1R1 LOC105372990 ENSG00000270776 SNX11 FGF12 SEMA3F-AS1 DYRK4 SPECC1-DT FAM120A FTH1P29 KLRD1 RAB11B-AS1
KCNQ1OT1 C1S LOC124900284 ENSG00000229324 MIR2116 RNU6-1008P DIPK1B ENSG00000254732 DNAH10 TUNAR ENSG00000230521 ENSG00000260404 ANKRD63 AP1B1 GAL3ST2 ENSG00000261072 PDYN ENSG00000245694 SACK1E LRRC41 COMMD3-BMI1 ABCG4 ENSG00000260000 ENSG00000218749 NPM3
ZNF343 LINC00467 ENSG00000228261 AL158211.1 CFAP73 ENSG00000283010 RASGRP2 ENSG00000234607 DMTF1-AS1 AL354919.1 ENSG00000256407 AL137779.1 SSTR4 RN7SL77P MIR7849 ENSG00000235036 ESAM-AS1 AP003501.1 LINC01255 HOXA10-AS DNASE1 RN7SKP233 TWF2-DT CMPK1 CRISPLD1
AC006033.2 SUGT1P1 AC079949.1 KLHDC7B-DT ST8SIA6 LY86 INHA TPO SDR39U1 AC013451.2 MMP24 CATSPER2P2 ENSG00000231648 ALPK2 NNMT CSGALNACT2 GOLGA6A STYXL2 ENSG00000264031 ENSG00000253698 JADE2 TMEM67 TCTN2 C11orf24 ANKH
LY6H RPL36A FEN1 TCF7L1-IT1 ENSG00000280173 KLHDC10 CIT AC087392.5 ENSG00000224167 ANKRD6 ENSG00000244561 KCNK13 MST1 GRK3 POLG-DT ENSG00000255091 ENSG00000240216 ENSG00000237451 RAB5C GIMAP5 ENSG00000279749 HIGD1AP13 ENSG00000235333 ENSG00000248278 ZPR1
AC007463.1 FAT3 MTHFD1 ENSG00000230157 ENSG00000276771 AC104777.1 ENSG00000238123 DMAP1 ACAA1 PSMC1 ENSG00000232065 AC009403.2 TAF1A CD46 HEMK2 ENSG00000253261 TRAV8-4 ZNF225-AS1 AL021878.2 GPRC5A ZC3H4 MFSD12 CIB2 POLRMTP2 INTS6L-AS1
ENSG00000225650 MTNAP1 LOC124906346 KRT86 ENSG00000224987 CCL17 LRRC17 CYP26A1 TUT7 BPTF PPIH CNIH3 EIF3B MCAM AC040977.1 DMKN AC015912.3 GPX5 ENSG00000158747 CLASRP ANKRD54 ENSG00000283479 SMIM7 GINS4 LOC100420325
PHLPP2 ZNF207 DNM2 ENSG00000260285 PA2G4 CNOT6 ENSG00000257802 ENSG00000268750 AC136431.1 AC012360.2 LINC01414 TBX10 CDH15 LHFPL6 LOC105376060 ENSG00000223745 AOC1 APBB1IP CBLN3 C15orf40 CASC3 RIN1 EMILIN1 TMEM176A AC008763.1
ZNF721 S1PR1 AP005436.3 HSPB2 ENSG00000246448 FAM229A PIN4 CDCP2 RYR3-DT SAMSN1 SETMAR TMEM161B CNBD2 MIR4292 CPT1C ADAMTS1 PTPRN2 ZNF516-AS1 KCNT2 H3P1 BRK1 C21orf91 TAB2 ENSG00000223503 ENSG00000234041
IQSEC1 AC007993.2 RPGRIP1 GABPB2 TXNRD1-AS1 PCDH12 MIR381HG ZPLD1 MOB1B DNTTIP1 OR5AN2P OGFRL1 ZFAND3-DT C14orf119 ENSG00000267191 LOC101929268 TRIB1 MEGF6 ZNF440 ARF6 LOC124904542 RGS4 EXOC2 GALNT6 ENSG00000249360
RNFT1 POLR1H VNN3P MAZ NR1D2 CDK2AP2 HOXA1 WDR86-AS1 AP005131.2 KCTD4 SVOPL PLCL1 PAH ENSG00000243799 AC005912.2 AC211433.2 ENSG00000278404 ADPRH HESX1 ELOBP2 ENSG00000228512 LIPT2 KCMF1 AC009948.3 MTCO3P12
LMAN1L LINC01249 MT-TT CCDC62 LHFPL4 ASTL ENSG00000233313 KU-MEL-3 AL162231.2 VSTM5 ELL ENSG00000260007 MIR4435-2HG RN7SL211P TAP2 SNRPBP1 ZIC1 AC097381.2 RBCK1 ENSG00000283402 NR2E3 AC131956.2 TASOR DYNLT2 KHSRP
DEFA7P ENSG00000227141 ENSG00000269473 ENSG00000271022 CNIH3-AS2 ENSG00000236643 BBS12 TCP1 AC013394.1 ADAM9 SLC6A20 TM4SF18 AC006042.1 SNAP25-AS1 GNPDA1 LINC02199 GPR37 OTOP2 ENSG00000184414 SLC25A35 IGLV9-49 GRWD1 TPM3 PTH1R ACTR8
RXYLT1 TRIM53CP CEP89 ADGRL1 AP003355.2 GFPT1 MIR448 CSGALNACT1-AS1 INHBA-AS1 ZNF480 CLIC4 ENSG00000177822 COL7A1 SHANK2 AC109462.1 USP38-DT KRTAP10-9 FILIP1 ATP10D DTX1 SLC22A16 TMEM114 RMND5B MYBL2 TLCD1
TBK1 ENSG00000272162 ECHS1 ENSG00000205716 ARID5B PACRGL LINC02749 SNAPC1 CALM1 RPS2P11 SPP1 AC132872.2 AHI1 CSPG5 AC009041.1 MIR593 SNRPB2 AC067852.3 KIF5C RBM12B-DT SNN AC012313.9 AC080078.1 EXOSC8P1 TSHZ2
PMEL ACLY FHIP1B RRAGC-DT SLC35D2 TEN1 ENSG00000250600 FAM47E AC021192.1 AC034223.1 RAB3IP-DT ENSG00000246100 POU2F3 MAPT ENSG00000278865 ANP32B ENSG00000237861 MTCO2P4 ENSG00000229534 GPATCH2L AC022007.1 CASK ABCE1 CISTR ENSG00000279792
TMEM64 DEDD RNU6-44P ITGA1 FGF16 ALKBH3 ME1 ENSG00000169084 ENSG00000227838 ENSG00000259655 CEP85L TTC27 MXRA8 PDE6A ZKSCAN4 ENSG00000233723 ZNF551 AC104961.1 TMED2 OCSTAMP TBC1D23 TRPC6P7 ENSG00000273341 RPL34P35 DTHD1
SEL1L3 NOS3 LINC00616 RNF32-DT RNA5SP242 ENSG00000249973 IGHMBP2 LMBR1L ENSG00000182257 ENSG00000275386 RGS7 AL928596.1 SAMD3 FBXL2 HMGB1P50 CDC23 ENSG00000256734 AP003559.1 ENSG00000233531 ROCK2 CCND3P1 ZFAND6 CPLX3 COLEC12 MRPS17
ENSG00000205105 ZNF660 LOC105375448 ENSG00000272438 PROK2 MAP2K4P1 PABIR3 ZSCAN5A ENSG00000254275 ENSG00000257275 PMS2P1 CSE1L TSC22D1-AS1 DCAF1 MAPK15 LINC00445 YTHDF2 MYLK OXER1 RPL19P15 TTLL7 DHX29 SLC4A8 AL158147.1 CFAP57
ENSG00000253952 AL138686.1 DNAJB1 SDR42E2 MIR6776 LINC02454 NRBF2 PIK3AP1 TFDP3 GDA AC112721.2 RNU7-128P ZDHHC4P1 FAM221A AC004461.2 MIR4765 APOBEC3D COG8 RPL7AP22 ENSG00000280205 RNA5-8SP4 ENSG00000259064 ENSG00000123009 RPL36AP52 HOXC-AS1
AC002401.1 RANBP9 SEPTIN5 IGHV1-3 MYOZ3 LRTM2 ENSG00000225969 AC011939.2 RIC8B FAM234B FNDC3A LEMD2 ABL2 NDUFS8 CMPK1P2 ENSG00000250634 AC051619.6 CCDC142 APLP1 ANKRD36 ENSG00000258668 RND2 C11orf65 ENSG00000259409 ENSG00000255330
SLC39A3 FAM135A-AS1 PLEKHH1 LOC100287808 AC009041.4 RABL2A F12 CCDC137 DLX4 AP003068.3 ENSG00000275948 PSMD14-DT PHF20 FAM227A ZC3H12D BFAR NREPP1 ZNF507 ENSG00000276229 ST13P19 CCDC78 IGKV3-11 LINC01192 ENSG00000249881 ZAP70
ENSG00000246627 EHMT2-AS1 RANGAP1 AL355310.1 B3GALT1-AS1 ENSG00000232332 GNG12 DNAJB11 SKA3 AC090739.1 IFT172 RPS20 PANK4 AKAP5 ENSG00000256155 USP31 KCNK9 KLHDC9 SAMMSON CTSV ENSG00000223910 ENSG00000275372 AC108449.2 TRPC7 ENSG00000225253
ENSG00000237054 CFAP107 ARL11 ENSG00000224187 VMA22 MMGT1 NR2C1 UBE2Z MIR483 AC131391.1 SAMD14 PTCHD3 NUDT2 BNIP3 CGB2 FXR1 ENSG00000231840 SHANK1 SIKE1 ENSG00000218996 GABRE AC083880.1 ENSG00000233806 ABHD1 ENSG00000217801
IFIT1 AP000821.1 AL137798.1 LINC03152 FMR1 PAXIP1-DT ENSG00000254860 SLC24A4 KRT72 DPP6 ENSG00000232857 ACTN3 LINC03040 NXPH4 ENSG00000267597 ARK2C ENSG00000251209 NLN ITPRIPL2 CPB2-AS1 ING1 ENSG00000249494 KANK1-AS1 RNU6-1092P SMC3
ENSG00000258446 PSORS1C1 CELA3B LOC101927495 TMEM39A RARRES2P9 ENSG00000265342 BCAP29 ENSG00000239969 GOLPH3 RPS2P39 C16orf46 FAM229B FBXO16 SLX4 ENSG00000248846 IQCH-AS1 WRAP73 RHPN2 RPRD2 hsa-mir-423 AL034550.1 H4C12 ZNF213-AS1 SLC45A4-AS1
DGCR2 IL17D ENSG00000203363 ENSG00000271414 CDC20 TIMM17A EXT2 PIK3CA-DT TMEM269 AL451007.2 TMEM187 SAT1 PTGDR SF3A3 SNX4 ICOS H2AC2P AC016252.1 LINC03008 HARS2 LINC01738 LOC124900243 ENSG00000280440 NSG2 PROC
THADA ZNF805 ENSG00000255513 FSTL3 REEP4 HCG11 ENSG00000231808 RILPL1 ZBTB7C ENSG00000280178 AL355075.1 CYP2A7 IQGAP2 TRAV38-2DV8 LPCAT3 ENSG00000257953 GLIS1 ADAM17 OGDHL LINC02981 ENSG00000214533 RNU6-563P SV2C TBX4 ENSG00000224535
NAGLU ENSG00000252139 DNAJC13 KIF21A SNORA80B ENSG00000279401 ZCWPW2 MAP2K3 KIAA1191P2 PRSS27 RFX6 NCK2 LOC647132 TMEM135 AL928654.2 MAP7-AS1 SP3 CDC20-DT ZNF644 CCDC152 PLEK2 RPS5P7 EIF4A3 AL359551.1 ENSG00000224321
AC138028.4 ENGASE EFCAB7 SAP30BP-AS1 CMTM4 ENSG00000249421 UPF2 NSUN2 TZMP1 IL20RA LINC00846 CEP43 PPP1R9A MUC5B TSPO ANKMY1 GSTM4 ENSG00000238164 ENSG00000258427 RNA5SP422 ENSG00000133961 ENSG00000258503 ENSG00000258168 SLC25A5-AS1 ZNF619
GOLGA7B-DT RNVU1-22 SDHC PHKA2 ASPNAT AC087222.1 PHB2 ALOX5AP SNORD66 ENSG00000180610 MYO1B GSTZ1 AP000842.1 PIF1 LOC124906892 USP22 CLEC9A AC113608.2 SSH1 TOR3A ENSG00000277828 EMB AC114488.3 BTBD19 EP300
ENSG00000254554 OSM GPBP1 ATP8B1-AS1 ENSG00000283299 AC010336.2 CASP10 WDR35 ZNF835 COL4A2 XRCC6P3 PPP4R2P5 RN7SL130P HMGB3P22 SLC2A14 ENSG00000228966 RNU6-1051P TMEM123 AC008073.1 ENSG00000265574 FTSJ1 JARID2 SERPING1 PNRC2 AC009126.1
KMT2B MANBAL ZNF286B MIR548H2 ENSG00000280152 FKBP9 IFT74 AP003555.1 PIAS4 KLF15 AC022098.2 PCSK7 TEX22 LOC105370455 RFTN1P1 PICK1 ATP1A1 ENSG00000257389 ENSG00000279244 DDIT4 AC024909.1 MYO1A TMSB4X RANBP6 ATG14
HDAC9 RNFT2 AC100830.2 ENSG00000227072 ENSG00000258957 LOC105377366 MOCS1 RHCG AL355472.2 AC005736.2 SBNO1 AC127521.1 AL022328.3 LINC02518 ZNF850-DT AC083806.3 GAS6 ENSG00000251301 ADAMTS3 HCG9 RN7SL223P TMEM183AP6 AP005273.1 LINC01569 ENSG00000231703
ENSG00000255198 BRD7P5 AC015712.4 ENSG00000258814 EGLN2 LINC02268 IQSEC3P2 GRK5 ENSG00000262235 RNU7-103P USP44 PPARA KCNJ8 ACTL8 SLC22A17 NRIP1 AC020922.4 EPN2-AS1 PHF23 NKAIN3 IDH1 CHST7 GFRA2 PRND ENSG00000260889
MIR410 MATN2 ENSG00000273272 AC005920.1 ZNF737 ITGAEP1 UBOX5-AS1 NPRL3 PMPCB MAD2L1 NECAP1 ENSG00000236349 LINC01823 CNGA3 TSSK1B ILF3 CCDC122 RAB21 PRTG FBXO9 ENSG00000261245 PRR13 TMOD2 AC008738.1 ARL5B
LOC124900887 ZNF337 SLC12A4 RNF182 CAMK2G MFF-DT LINC02882 ENSG00000256007 ENSG00000282381 AC017100.1 DDHD2 MIR4425 B4GALNT2P1 PIP5K1C AGK ENSG00000234061 OCRL MIR4638 AC005972.3 IL11 PRR5 DCAF17 DSCAML1 ENSG00000277653 MAN1A1
CLEC11A CASP7 EIF4B ENSG00000256128 FGFR3P4 TOPBP1 ADAMTS5 LOC102724877 ENSG00000249819 NLRC4 ST6GALNAC2P1 RN7SL241P ENSG00000241295 BCDIN3D ENSG00000149557 SRRM2-AS1 AC105180.1 DRAXIN ZNF500 ENSG00000225933 ARHGAP21 GNG7 ENSG00000234500 LINC01010 AC079305.1
BBLN HLA-J ENSG00000232241 MIR5691 ENSG00000260156 RPH3A ENSG00000235159 ENSG00000238221 RASSF7 ASB16-AS1 MRM1 PEG13 ENSG00000230703 DCAF12L1 ZNF213 LEO1 ENSG00000232208 AC114730.1 AC128687.2 TEX56P CD164 LINC01990 RNU6-263P SART3 DNAJC16
DUTP3 RN7SL62P PEX16 RN7SL685P LRP3 DCLRE1B LMLN H2BC11 TMEM72 ACP4 EGILA SLC35F5 RPPH1 PPP1R2C CSRP1 RNF34 AC010319.5 RNA5SP456 SPATA13-AS1 MTMR7 PUF60 NEURL1B REC8 CSPP1 IKBIP
BMP5 ENSG00000268869 ENSG00000280189 P2RY14 AC004466.2 AC074099.1 EIF4E2P1 SRP72P2 ABCB9 ZNF250 LOC124904880 ESPNL RNU6-1103P MBD5 GRIK3 RXRA ENSG00000279942 AC000068.2 IGF2BP2 RNPEP ENSG00000273066 AL358933.1 CD109-AS1 ARID4B AL122008.1
LINC03042 AL035701.1 MAP4K2 MUC20 HTR1A AC126177.3 PHPT1 AL161725.2 MILR1 ENSG00000278922 ENSG00000269107 ENSG00000255111 TARS1 DLGAP3 ENSG00000267658 SSBP1 GHR MIR142HG LINC01262 MIR3130-1 HBM RIPPLY2 ZNF354A BLK ENSG00000250999
ENSG00000226644 OR7E28P PAAF1 SPC24 NPHP3 MTCYBP1 ATPAF2 POLR1G AC005753.1 LINC02539 UGT8 PDCD5 AC134682.1 SNRPF BAZ1B KCTD18 SHC3 CSGALNACT2-DT PTP4A2 ENSG00000229539 MARCHF9 CSHL1 ANGPTL6 SCUBE1-AS2 AC090527.3
AC104417.2 RPL9 RNF207 TSPAN17 LOC124909376 CENPQ ENSG00000250801 SLC25A51 PGLS ENSG00000253483 KYAT3 GGT5 BOC CERCAM AC100786.2 PGM5 NDUFS3 SEPTIN7P13 MRPL17 LOC100287243 AC245014.1 ALS2 DDX23 RNA5SP468 KLHL6-AS1
AC072062.1 HCST MIR3945HG SURF4 C19orf67 PLCE1 CLEC12B ZNF490 KDM5B ZNF557 AL132801.1 LINC00629 DSTN BARX2 ENSG00000234569 DHCR7 PPTC7 SPIN2B AC010997.5 MSLNL ENSG00000258924 SAGE1 AC104350.1 NMRAL2P ENSG00000214559
ENSG00000268163 CPSF3 ENSG00000273596 FABP5P3 ART5 TMEM50A GTF2IRD1 GIGYF1 PRR16 CEP170 BIN2 SNORD101 SF3B6 AC007314.1 CLN8-AS1 ENSG00000228169 GHET1 TMEM184C ENSG00000224671 SYNDIG1 PHLDA1-AS1 CBX1 RPS17P10 RN7SL531P TMEM144
LOC389602 SINHCAF RNU6-826P PRRC2A CHUK PLAAT1 PPM1A ENSG00000223813 ENSG00000276141 RN7SL391P MGAT2 CTRC CACNA1D ENDOD1 LOC102724446 ABCB6 KBTBD3 LRRC77P TRAPPC8 SH3BP5 C6orf47 SCAT1 LXN FNBP1L CDK14
